Organism: Gallus gallus
Source: Gene Ontology annotations
Aspect: biological process
Evidence codes: IEA electronic annotation

Genes annotated directly (3):
- TERT (telomerase reverse transcriptase): involved in, IEA
- POLR2A (RNA polymerase II subunit A): involved in, IEA
- POLR2B (RNA polymerase II subunit B): involved in, IEA

GO term: RNA-templated transcription
The synthesis of an RNA transcript from an RNA template.
Identifier: GO:0001172
Synonyms: transcription, RNA-dependent; transcription, RNA-templated
Parent terms: is a RNA biosynthetic process; part of gene expression
Child terms with annotated genes: siRNA transcription (1)
